# MP:0003827 abnormal Wolffian duct morphology

Organism: Mus musculus
Source: Enrichr library MGI Mammalian Phenotype 2017
Set type: genes associated with a phenotype

Genes (11):
- Fgf10 (fibroblast growth factor 10)
- Lamc1 (laminin, gamma 1)
- Amer1 (APC membrane recruitment 1)
- Inhba (inhibin beta-A)
- Gata3 (GATA binding protein 3)
- Osr1 (odd-skipped related transcription factor 1)
- Bmp4 (bone morphogenetic protein 4)
- Mycn (Mycn proto-oncogene, bHLH transcription factor)
- Lzts2 (leucine zipper, putative tumor suppressor 2)
- Gfra1 (glial cell line derived neurotrophic factor family receptor alpha 1)
- Dlg1 (discs large MAGUK scaffold protein 1)
